# TYK2

Organism: Homo sapiens
Source: Harmonizome dataset KEA Substrates of Kinases
Set type: kinase
Association: substrate-kinase associations from low-throughput or high-throughput phosphoproteomics data
Measurement: association by data aggregation

tyrosine kinase 2. This gene encodes a member of the tyrosine kinase and, more specifically, the Janus kinases (JAKs) protein families. This protein associates with the cytoplasmic domain of type I and type II cytokine receptors and promulgate cytokine signals by phosphorylating receptor subunits. It is also component of both the type I and type III interferon signaling pathways. As such, it may play a role in anti-viral immunity. A mutation in this gene has been associated with hyperimmunoglobulin E syndrome (HIES) - a primary immunodeficiency characterized by elevated serum immunoglobulin E. [provided by RefSeq, Jul 2008] (NCBI Entrez Gene Database, 7297)

Genes (11):
FYN, IFNAR1, IL10RA, IL13RA1, LYN, RACK1, SIVA1, STAT1, STAT2, STAT5B, TYK2

Link: http://www.ncbi.nlm.nih.gov/gene/7297
